peptide biosynthetic process
Bos taurus, Gene Ontology annotations

The chemical reactions and pathways resulting in the formation of peptides, compounds of 2 or more (but usually less than 100) amino acids where the alpha carboxyl group of one is bound to the alpha amino group of another. This may include the translation of a precursor protein and its subsequent processing into a functional peptide.

Identifier: GO:0043043
Synonyms: peptide anabolism; peptide biosynthesis; peptide formation; peptide synthesis
Parent terms: is a peptide metabolic process; is a biosynthetic process
Child terms with annotated genes: antimicrobial peptide biosynthetic process (3); nonribosomal peptide biosynthetic process (7)
Aspect: biological process
Evidence codes: IC inferred by curator; IEA electronic annotation

Genes annotated directly (2):
- PCSK1 (proprotein convertase subtilisin/kexin type 1): involved in, IEA
- MRPS11 (mitochondrial ribosomal protein S11): involved in, IC PMID:11279123

Further genes annotated to more specific terms (10):
AASDH, BDH2, ELANE, GCLC, GCLM, GGT1, GSS, KLK5, KLK7, SLC1A1
